GO term: negative regulation of G2/M transition of mitotic cell cycle
Species: Bos taurus
Database: Gene Ontology annotations
Description: Any signaling pathway that decreases or inhibits the activity of a cell cycle cyclin-dependent protein kinase to modulate the switch from G2 phase to M phase of the mitotic cell cycle.
Identifier: GO:0010972
Synonyms: negative regulation of mitotic entry
Parent terms: is a regulation of G2/M transition of mitotic cell cycle; is a negative regulation of mitotic cell cycle phase transition; is a negative regulation of cell cycle G2/M phase transition
Regulates: negatively regulates G2/M transition of mitotic cell cycle
Child terms with annotated genes: mitotic G2/M transition checkpoint (34); mitotic cytokinesis checkpoint signaling (4)
Aspect: biological process
Evidence codes: IBA biological aspect of ancestor; IEA electronic annotation

Genes annotated directly (3):
- PDIK1L (PDLIM1 interacting kinase 1 like): involved in, IBA
- PKMYT1 (protein kinase, membrane associated tyrosine/threonine 1): involved in, IBA; IEA
- STK35 (serine/threonine kinase 35): involved in, IBA

Genes annotated directly: involved in, IEA (5):
- FHL1 (four and a half LIM domains 1)
- GTPBP4 (GTP binding protein 4)
- HEXIM2 (HEXIM P-TEFb complex subunit 2)
- MIIP (migration and invasion inhibitory protein)
- RAD21 (RAD21 cohesin complex component)

Further genes annotated to more specific terms (38):
- ABRAXAS1 (abraxas 1, BRCA1 A complex subunit)
- ATR (ATR serine/threonine kinase)
- AURKB (aurora kinase B)
- BABAM1 (BRISC and BRCA1 A complex member 1)
- BABAM2 (BRISC and BRCA1 A complex member 2)
- BLM (BLM RecQ like helicase)
- BRCA1 (BRCA1 DNA repair associated)
- BRCC3 (BRCA1/BRCA2-containing complex subunit 3)
- CDK1 (cyclin dependent kinase 1)
- CDK5RAP3 (CDK5 regulatory subunit associated protein 3)
- CDKN1A (cyclin dependent kinase inhibitor 1A)
- CHEK1 (checkpoint kinase 1)
- CHMP4C (charged multivesicular body protein 4C)
- CLSPN (claspin)
- DONSON (DNA replication fork stabilization factor DONSON)
- DTL (denticleless E3 ubiquitin protein ligase homolog)
- ETAA1 (ETAA1 activator of ATR kinase)
- FOXN3 (forkhead box N3)
- FZR1 (fizzy and cell division cycle 20 related 1)
- INIP (INTS3 and NABP interacting protein)
- INTS3 (integrator complex subunit 3)
- MRNIP (MRN complex interacting protein)
- NABP1 (nucleic acid binding protein 1)
- NABP2 (nucleic acid binding protein 2)
- NAE1 (NEDD8 activating enzyme E1 subunit 1)
- NBN (nibrin)
- NOP53 (NOP53 ribosome biogenesis factor)
- PLK1 (polo like kinase 1)
- RINT1 (RAD50 interactor 1)
- TAOK1 (TAO kinase 1)
- TAOK2 (TAO kinase 2)
- TAOK3 (TAO kinase 3)
- TICRR (TOPBP1 interacting checkpoint and replication regulator)
- TOPBP1 (DNA topoisomerase II binding protein 1)
- TRIM39 (tripartite motif containing 39)
- UIMC1 (ubiquitin interaction motif containing 1)
- VPS4A (vacuolar protein sorting 4 homolog A)
- ZFYVE19 (zinc finger FYVE-type containing 19)
